Organism: Sus scrofa
Source: Gene Ontology annotations
Aspect: biological process
Evidence codes: IBA biological aspect of ancestor; IEA electronic annotation

Genes annotated directly (4):
- LOC100738684 (malignant T-cell-amplified sequence 1): involved in, IBA; IEA
- MCTS1 (MCTS1 re-initiation and release factor): involved in, IBA; IEA
- DENR (density regulated re-initiation and release factor): involved in, IBA; IEA
- EIF3A: involved in, IBA

GO term: translation reinitiation
A gene-specific translational control mechanism where the small ribosomal subunit remains attached to the mRNA following termination of translation, then resumes scanning on the same mRNA molecule and initiates again at a downstream start site. Reinitiation depends on de novo recruitment of the ternary complex that is required to recognize the next AUG codon.
Identifier: GO:0002188
Parent terms: is a cytoplasmic translational initiation
